Epithelial cell, Liver, Hepatocellular Cancer
Homo sapiens, CellMarker 2.0

Cell Ontology: CL:0000066
Papers: Detection of Circulating Tumor Cells and Their Implications as a Biomarker for Diagnosis, Prognostication, and Therapeutic Monitoring in Hepatocellular Carcinoma. Hepatology (Baltimore, Md.) 2020 (PMID 32017145) | Down-regulation of SLC25A20 promotes hepatocellular carcinoma growth and metastasis through suppression of fatty-acid oxidation. Cell death & disease 2021 (PMID 33824298) | Topological analysis of hepatocellular carcinoma tumour microenvironment based on imaging mass cytometry reveals cellular neighbourhood regulated reversely by macrophages with different ontogeny. Gut 2021 (PMID 34253573)
Tissue: Liver
Condition: Hepatocellular Cancer

Marker genes (5):
- CHKA (choline kinase alpha): reported as CK; experiment (PMID 32017145)
- E-cadherin: experiment (PMID 33824298, 34253573)
- EPCAM (epithelial cell adhesion molecule): experiment (PMID 32017145)
- keratins: experiment (PMID 34253573)
- TJP1 (tight junction protein 1): reported as ZO-1; experiment (PMID 33824298)
